# SIX6 (SIX homeobox 6)

Organism: Homo sapiens
Source: ChEA3 tissue library, skin
Content: genes co-expressed with the factor in samples of this tissue

Co-expressed genes (300):
RETNLB PROP1 CTD-2358C21.2 RP4-630C24.1 UBQLN1P1 COX6B1P2 TSPY13P TSPY1 CTA-369K23.1 KLF2P3 AC016696.1 IGHD3-16 IGHV1OR16-1 RP11-81A1.8 ENPP7P9 RP5-1014O16.1 RP5-1014O16.9 TNP2 RP11-88L20.1 WFDC9 RP11-529A4.12 RPS12P10 CLUHP1 RP11-627K11.5 FOXI2
SPAG11A OPN1LW RBMY2XP RP11-232A1.2 AC005626.3 AP005242.1 RP11-1379J22.7 CAPNS1P1 RP11-688D15.2 OR8I1P RP1-13D10.2 AC079325.6 MTCO1P52 ARAFP1 RP11-131M6.3 VENTXP7 C7orf33 ASB10 CTC-369M3.1 RP11-399L7.3 RTP1 SLC25A20P1 RP11-386M24.5 MARK2P14 REG3A
FKBP4P8 OR2A12 HBBP1 RP11-775E10.1 TRPC6P1 MEP1AP4 RP11-393N21.1 RP11-8L8.1 SAGE4P IRF5P1 OR4A13P SIGLECL1 OR5G1P MTCO2P32 CELA1 FEM1AP4 RP11-294C11.7 RP5-1025A1.2 FGF21 RP11-632K21.6 IL31 RP11-203M5.6 OR10D5P REG1A RP11-747H12.1
GPR139 TBATA RP11-598O8.1 TSPY11P PABPC1P8 MTCO1P30 SBK3 RP11-597A11.3 OR5J1P CTC-422A18.1 OR1P1 USP17L11 RPS29P26 MRPS16P2 TSPY8 CEACAM20 RPL6P5 AP000889.1 AC017028.1 GP9 PGBD4P1 AC026369.1 CD177P1 OR2T7 MMP26
RP11-548K12.5 RP1-202I21.3 DUX4L52 OR2M5 LCNL1 ATP5F1AP4 WASF1P1 SIGLEC28P CICP8 RP11-432M8.5 CACNG3 ZNF847P OR5B2 TRPC7 RP3-369A17.2 AF146191.8 RP11-438O11.1 MTND4P2 CICP24 CRIPTOP5 NXPE2P1 CH507-9B2.2 KRT18P16 RP11-14I2.2 CDC14C
IGHVIV-44-1 SLC29A4P2 RP11-146P2.1 NANOS2 LL22NC03-23C6.15 SRMP1 NBPF21P LL22NC03-84E4.13 GRPEL2P3 RP11-419N10.5 AC136616.3 DMP1 OR10C1 OR8D4 OR13A1 CEACAMP5 RP11-670N15.2 IGKV2-23 YBX1P5 RP3-406A7.1 TUBA5P FAM90A24 OR8K2P CICP17 RP11-12A20.8
ABHD17AP8 CTRB1 IMMP1LP3 PHB1P20 MOXD2P PRR23D1 NDUFA3P6 DUX4L16 Z95704.3 RP11-478C6.1 RP11-147B8.4 PTBP1P TKTL2 ATP6V1G1P2 OR2L9P SALL1P1 OR5T2 RP11-361M10.3 PRR23D2 IGHV3-76 CH507-254M2.6 GPR152 USP17L10 TLR9 CTC-260E6.7
RP11-432M8.21 SPANXN1 CDK2AP2P2 RP11-310K10.1 RP11-504E21.1 MC3R VN1R32P HTR3C AC026150.6 CACNG2 AC018865.5 RP11-321E2.6 RP11-665E10.1 AC006335.6 ITIH1 CTB-60E11.11 IGKV1D-37 CLUHP5 CT476828.21 CT476828.5 RP11-91K8.4 NPAP1P7 LINGO4 IL25 CTD-2267D19.7
RP11-432M8.4 KRT125P GABRB2 RP11-812E19.12 ANHX PPP1R10P1 RP1-298M8.1 OR6Y1 RBMY1A1 NBEAP1 RP11-960H2.1 RP11-1315F8.2 CDY2B TTTY25P OR7E96P CTD-2557P19.4 OPALIN OR56A4 RP11-1236K1.8 GLDCP1 RNASEH1P1 IGKV2D-14 KCNK10 TRBV15 OR2AE1
RP11-134E15.1 ARF1P1 CIB3 C20orf173 TSPY12P TUBB7P RP11-40B20.1 RP11-45H22.1 OR7E93P REG3G NXPH3 HEATR9 RP11-368M16.6 AC018712.2 MUC2 OR52Y1P CCDC87 RP11-472G23.3 CDY7P RP11-92C4.4 RP11-293F5.8 GUCY2EP CA5AP1 REG4 MRPS31P1
RHO HNRNPA1P9 HNRNPA3P5 OR5AN2P RP11-567B20.2 OR3B1P OPN4 AC243790.1 CKS1BP5 ANKRD60 ARHGAP23P1 OR5AP2 ISM2 MESP1 RP11-1100L3.4 GOLGA8Q HTR6 PRSS29P RP11-97I14.1 RP11-274J2.1 OR13Z1P ATG3P1 PABPN1L RP11-441G8.1 RP11-449D8.3
AC109344.1 PGA4 ZNRF2P2 RP11-429O2.1 FAM27E4 RP11-368J21.4 AC114755.3 AC117947.1 CNBD1 OR2V1 RP11-632K20.6 ALOX15P2 RP11-986E7.2 MUC13 AC079780.3 NDUFA3P3 SHC2 BPIFA4P RP11-420K14.2 ACTN3 AMHR2 RP11-192B18.1 EVX1 CBLN2 ZSWIM5P2
